Organism: Sus scrofa
Source: Gene Ontology annotations
Aspect: biological process
Evidence codes: IEA electronic annotation; ISS sequence or structural similarity

Genes annotated directly (3):
- SLC22A3 (solute carrier family 22 member 3): involved in, IEA
- SLC22A2 (solute carrier family 22 member 2): involved in, IEA; ISS
- SLC29A4 (solute carrier family 29 member 4): involved in, IEA

Further genes annotated to more specific terms (1):
SLC18A2

GO term: histamine transport
The directed movement of histamine into, out of or within a cell, or between cells, by means of some agent such as a transporter or pore. Histamine is a physiologically active amine, found in plant and animal tissue and released from mast cells as part of an allergic reaction in humans.
Identifier: GO:0051608
Parent terms: is a nitrogen compound transport
Child terms with annotated genes: histamine secretion (1); histamine uptake (4)
